Organism: Homo sapiens
Source: ChEA3 tissue library, urinary
Content: genes co-expressed with the factor in samples of this tissue

Co-expressed genes (300):
LTN1, C21orf91, USP16, SYNJ1, HSPA13, FBXW11, NCAM2, DONSON, BACH1, SSR4P1, AP000275.65, C21orf140, USP25, DNAJC28, AP000295.9, EPCIP, GET1, ITSN1, GAPDHP16, DSCAM, CHODL, RWDD2B, MCM3AP, KCNE2, AP000322.53,
CH507-396I9.3, POLR2CP1, DSCR8, DSTNP1, RBM11, SMIM11, IGSF5, LOC102723475, SH3BGR, MRPL39, GRIK1, DYRK1A, TTC3P1, TRAPPC10, LCA5L, YBEY, CLDN14, PAXBP1, SLC5A3, RBMX2P1, TCP10L, PKNOX1, UBASH3A, VPS26C, OLIG1,
S100B, SNX19P3, RSPH1, SETD4, TMPRSS3, CH507-9B2.9, IFNAR1, HUNK, PRDM15, CH507-9B2.1, IFNAR2, LRRC3, HEMK2, SPATA20P1, SMIM11B, MIS18A, PSMG1, TRPM2, AP001506.1, IL10RB, PDE9A, KRAS, ABCG1, EXOSC3, EVA1C,
HSF2BP, CH507-9B2.5, CBR3, KCNE1, SCAF4, SUMO3, JAM2, KRTAP27-1, RBPMSLP, KRTAP26-1, PIGP, MAP3K7CL, HLCS, CH507-9B2.4, WDR4, PCBP3, CYYR1, ADARB1, TEKT4P2, IFNGR2, RP11-432N13.2, ZBTB21, DIP2A, MORC3, MSANTD2,
TMEM50B, FAM3B, SON, PWP2, RPSAP64, ETS2, SOD1P3, LLPHP2, NRIP1, OLIG2, NLK, PRMT2, SLC19A1, KRTAP13-6P, PCP4, RPS26P5, RPL12P9, SRSF9P1, TIMM9P2, BRWD1, UMODL1, NEK4P1, RIMKLBP1, PCBP2P1, ERLEC1P1,
URB1, GAPDHP14, METTL21AP1, BTG3, SIM2, BACE2, DNMT3L, RPS9P1, RPS26P4, ATP5MFP1, FDX1P2, DOP1B, SPATC1L, C2CD2, BP-2171C21.6, EXOSC3P1, RIMKLB, CBR1, TEKT4, PCNT, RP11-305O4.2, TIAM1, AGPAT3, TIMM9, CCT8P1,
MTRES1, RPL18AP2, HMGN1P2, ERG, RP11-252I14.2, POFUT2, CFAP298, PDXK, UBE2A, GART, BTF3P12, AF165138.7, RNGTTP1, CLIC6, AP000275.64, SNRPGP4, SLX9, AF121897.4, ITGB2, NCSTNP1, POLR2C, USF1P1, SLC25A15, MTCYBP21, RRP1B,
KCNJ15, MRPL51P2, CLDN8, UBE2G2, RP11-382J24.2, DSCR4, RPS5P2, AC004022.8, C21orf58, RP11-2H8.3, ANKRD34C, FBXW11P1, AL356585.1, AL356585.2, SLC37A1, BTF3P6, RP11-63A23.2, GATD3, MRAP, AIRE, ADAMTS5, ICOSLG, TTC3, RP11-718M20.5, KRTAP22-2,
RRP1, DPRXP5, RP11-51E20.1, TMPRSS2, HMGN1P36, VDAC2P1, CFAP410, PPM1D, RPL3P1, RHOT1, RIMKLBP2, H2AZP1, KRTAP19-8, KRTAP20-1, PTTG1IP, MEMO1, PRKG1, PPP1R2P2, TSPEAR, CHAF1B, SLC25A15P5, MAPK6P3, PSMD4P1, AP000563.2, KRTAP11-1,
NDE1P2, SNRPGP13, KRTAP7-1, RIPPLY3, THUMPD1P1, RPS20P1, ABCC13, SREK1IP1, TMEM97P1, RPL39P40, RP11-520B13.8, RPL34P3, RP11-438N5.2, UBE3A, PCDHA12, MAPK6P2, H2AZP3, KRTAP8-2P, AP001425.14, RP11-454L9.2, ADAMTS1, RPL23P2, RCAN1, MYL6P1, SAMSN1,
ZNF299P, SLC6A6P1, IMMT, MTND5P1, TPTE, RNF6P1, MTND6P21, CH507-9B2.3, TCP10L2, KRTAP20-2, RPS5P3, KRTAP6-1, KRTAP20-4, H2BC1, KRTAP6-3, TUBAP1, TUBA3C, AL354822.1, LIPI, RP11-340I6.6, KRTAP20-3, RPL37P4, KRTAP25-1, KRTAP19-6, KRTAP21-2,
MRPS6, LSS, RPL37P3, AP000244.11, CYCSP41, KRTAP21-3, RP11-403B2.10, AC019181.3, TCP10L3, CH507-152C13.3, PRM1, ZNF420, HMGN1P3, APP, DEFB123, KRTAP24-1, THUMPD1, CRYZL1, SOD1, BX072566.1, EIF4A1P8, RP11-139E19.2, KRTAP13-1, LOC102724594, AP000705.6

Transcription factor: GABPA (GA binding protein transcription factor subunit alpha)
